Organism: Macaca mulatta
Source: Gene Ontology annotations
Aspect: molecular function
Evidence codes: IEA electronic annotation

Genes annotated directly (2):
- SLC41A1 (solute carrier family 41 member 1): enables, IEA
- SLC41A3 (solute carrier family 41 member 3): enables, IEA

GO term: magnesium:sodium antiporter activity
Catalysis of the reaction: Na+(in) + Mg2+(out) = Na+(out) + Mg2+(in).
Identifier: GO:0061768
Parent terms: is a sodium ion transmembrane transporter activity; is a magnesium ion transmembrane transporter activity; is a metal cation:monoatomic cation antiporter activity
